Organism: Rattus norvegicus
Source: Gene Ontology annotations
Aspect: biological process
Evidence codes: ISO sequence orthology

Genes annotated directly (1):
- Gucy1a1 (guanylate cyclase 1 soluble subunit alpha 1): involved in, ISO

GO term: retrograde trans-synaptic signaling by nitric oxide, modulating synaptic transmission
Modulation of synaptic transmission by cell-cell signaling from postsynapse to presynapse, across the synaptic cleft, mediated by nitric oxide.
Identifier: GO:0098925
Parent terms: is a retrograde trans-synaptic signaling by nitric oxide; is a trans-synaptic signaling by nitric oxide, modulating synaptic transmission
